FK-453
Homo sapiens, DGIdb

Targets (4):
- ADORA1 (adenosine A1 receptor): inhibitor; ChEMBL, GuideToPharmacology
- ADORA2A (adenosine A2a receptor): inhibitor; GuideToPharmacology
- ADORA2B (adenosine A2b receptor): inhibitor; GuideToPharmacology
- ADORA3 (adenosine A3 receptor): inhibitor; GuideToPharmacology
